Set: PMC7502316 F3
Species: Homo sapiens
Database: Enrichr library PFOCR Pathways 2023
Study: PMC7502316
Set type: genes read from a pathway figure of a published paper
Resource: https://pfocr.wikipathways.org/

Genes (11):
CCT4, TRY4, TCP1, ACR, CCT3, PRSS3P1, CCT6A, PRSS3, PRSS37, ACE, CCT7
